Organism: Homo sapiens
Source: miEAA, miRTarBase mature

microRNAs (2):
hsa-miR-93-5p, hsa-miR-155-5p

microRNA set: TYSND1
